GO0051571 positive regulation of histone h3 k4 methylation
Mus musculus, miEAA, miRWalk GO mature

microRNAs (10):
- mmu-miR-124-3p
- mmu-miR-148a-3p
- mmu-miR-150-5p
- mmu-miR-155-5p
- mmu-miR-181a-5p
- mmu-miR-24-3p
- mmu-miR-29a-3p
- mmu-miR-29b-3p
- mmu-miR-340-5p
- mmu-miR-34b-5p
